# PMC4123077-cddis2014283x10.xls-Sheet1-Table S5 Genes Upregulated By HAND1 In DLD1 Cells HAND1

Organism: Homo sapiens
Source: Enrichr library Rummagene transcription factors
Set type: gene sets mined from supplementary tables of open-access papers
Resource: https://rummagene.com/

Genes (150):
- ABAT (4-aminobutyrate aminotransferase)
- ACTA2 (actin alpha 2, smooth muscle)
- AK4 (adenylate kinase 4)
- AK4P3 (adenylate kinase 4 pseudogene 3)
- ALOX5AP (arachidonate 5-lipoxygenase activating protein)
- AMHR2 (anti-Mullerian hormone receptor type 2)
- ANKRD1 (ankyrin repeat domain 1)
- ANXA8 (annexin A8)
- ANXA8L1 (annexin A8 like 1)
- ARRDC4 (arrestin domain containing 4)
- BAIAP2L2 (BAR/IMD domain containing adaptor protein 2 like 2)
- BTC (betacellulin)
- CALD1 (caldesmon 1)
- CCN1 (cellular communication network factor 1)
- CCN2 (cellular communication network factor 2)
- CD300E (CD300e molecule)
- CD82 (CD82 molecule)
- CDKN1A (cyclin dependent kinase inhibitor 1A)
- CEACAM1 (CEA cell adhesion molecule 1)
- CEACAM5 (CEA cell adhesion molecule 5)
- CEACAM6 (CEA cell adhesion molecule 6)
- CEACAM7 (CEA cell adhesion molecule 7)
- CHRM3 (cholinergic receptor muscarinic 3)
- CLIC3 (CLIC family member 3)
- CLIC5 (CLIC family member 5)
- CMKLR2 (chemerin chemokine-like receptor 2)
- COL16A1 (collagen type XVI alpha 1 chain)
- COL17A1 (collagen type XVII alpha 1 chain)
- CPA4 (carboxypeptidase A4)
- CSF2 (colony stimulating factor 2)
- CSNK1G1 (casein kinase 1 gamma 1)
- CX3CL1 (C-X3-C motif chemokine ligand 1)
- CYP4F11 (cytochrome P450 family 4 subfamily F member 11)
- CYP4F12 (cytochrome P450 family 4 subfamily F member 12)
- CYP4F2 (cytochrome P450 family 4 subfamily F member 2)
- CYSTM1 (cysteine rich transmembrane module containing 1)
- DAB2 (DAB adaptor protein 2)
- DCN (decorin)
- DHRS3 (dehydrogenase/reductase 3)
- DHRS9 (dehydrogenase/reductase 9)
- DPP4 (dipeptidyl peptidase 4)
- EFNB2 (ephrin B2)
- ELAPOR1 (endosome-lysosome associated apoptosis and autophagy regulator 1)
- EMP1 (epithelial membrane protein 1)
- EPAS1 (endothelial PAS domain protein 1)
- EREG (epiregulin)
- FAM234B (family with sequence similarity 234 member B)
- FHOD3 (formin homology 2 domain containing 3)
- FOXO1 (forkhead box O1)
- FURIN (furin, paired basic amino acid cleaving enzyme)
- FZD9 (frizzled class receptor 9)
- GALR2 (galanin receptor 2)
- GBP1 (guanylate binding protein 1)
- GBP2 (guanylate binding protein 2)
- GBP3 (guanylate binding protein 3)
- GCNT3 (glucosaminyl (N-acetyl) transferase 3, mucin type)
- GM2A (ganglioside GM2 activator)
- HMGN5 (high mobility group nucleosome binding domain 5)
- HOXD10 (homeobox D10)
- HOXD11 (homeobox D11)
- HSD3B1 (hydroxy-delta-5-steroid dehydrogenase, 3 beta- and steroid delta-isomerase 1)
- HSD3B2 (hydroxy-delta-5-steroid dehydrogenase, 3 beta- and steroid delta-isomerase 2)
- HSPA1A (heat shock protein family A (Hsp70) member 1A)
- IFIT2 (interferon induced protein with tetratricopeptide repeats 2)
- IFIT3 (interferon induced protein with tetratricopeptide repeats 3)
- IGF2BP3 (insulin like growth factor 2 mRNA binding protein 3)
- IKBIP (IKBKB interacting protein)
- IQGAP2 (IQ motif containing GTPase activating protein 2)
- JAZF1 (JAZF zinc finger 1)
- KRT33A (keratin 33A)
- LETM2 (leucine zipper and EF-hand containing transmembrane protein 2)
- LGR4 (leucine rich repeat containing G protein-coupled receptor 4)
- LHFPL6 (LHFPL tetraspan subfamily member 6)
- LONRF2 (LON peptidase N-terminal domain and ring finger 2)
- LRRN4 (leucine rich repeat neuronal 4)
- MALL (mal, T cell differentiation protein like)
- MAP1LC3B (microtubule associated protein 1 light chain 3 beta)
- MAP1LC3B2 (microtubule associated protein 1 light chain 3 beta 2)
- MB21D2 (Mab-21 domain containing 2)
- MEIS2 (Meis homeobox 2)
- MTMR7 (myotubularin related protein 7)
- MYH8 (myosin heavy chain 8)
- MYORG (myogenesis regulating glycosidase)
- NAT1 (N-acetyltransferase 1)
- NAT2 (N-acetyltransferase 2)
- NRP1 (neuropilin 1)
- OASL (2'-5'-oligoadenylate synthetase like)
- PADI4 (peptidyl arginine deiminase 4)
- PHLDA3 (pleckstrin homology like domain family A member 3)
- PIK3AP1 (phosphoinositide-3-kinase adaptor protein 1)
- PLAC8 (placenta associated 8)
- PLEKHG1 (pleckstrin homology and RhoGEF domain containing G1)
- POLD4 (DNA polymerase delta 4, accessory subunit)
- PPP1R14C (protein phosphatase 1 regulatory inhibitor subunit 14C)
- PPP1R14D (protein phosphatase 1 regulatory inhibitor subunit 14D)
- PRICKLE1 (prickle planar cell polarity protein 1)
- PROM2 (prominin 2)
- PRPH (peripherin)
- PSG1 (pregnancy specific beta-1-glycoprotein 1)
- PSG3 (pregnancy specific beta-1-glycoprotein 3)
- PSG4 (pregnancy specific beta-1-glycoprotein 4)
- PSG6 (pregnancy specific beta-1-glycoprotein 6)
- PSG7 (pregnancy specific beta-1-glycoprotein 7)
- PSG8 (pregnancy specific beta-1-glycoprotein 8)
- PSG9 (pregnancy specific beta-1-glycoprotein 9)
- RAET1E (retinoic acid early transcript 1E)
- RAET1G (retinoic acid early transcript 1G)
- RAET1L (retinoic acid early transcript 1L)
- RAPGEF3 (Rap guanine nucleotide exchange factor 3)
- S100A3 (S100 calcium binding protein A3)
- SAMD4A (sterile alpha motif domain containing 4A)
- SCIN (scinderin)
- SEMA3B (semaphorin 3B)
- SERPINB5 (serpin family B member 5)
- SH3BGRL (SH3 domain binding glutamate rich protein like)
- SH3TC1 (SH3 domain and tetratricopeptide repeats 1)
- SLC16A4 (solute carrier family 16 member 4)
- SLC2A1 (solute carrier family 2 member 1)
- SLC2A12 (solute carrier family 2 member 12)
- SLC7A7 (solute carrier family 7 member 7)
- SLPI (secretory leukocyte peptidase inhibitor)
- SMPD1 (sphingomyelin phosphodiesterase 1)
- STAT4 (signal transducer and activator of transcription 4)
- STOM (stomatin)
- STX11 (syntaxin 11)
- SUGCT (succinyl-CoA:glutarate-CoA transferase)
- SYNE3 (spectrin repeat containing nuclear envelope family member 3)
- TAB3 (TGF-beta activated kinase 1 (MAP3K7) binding protein 3)
- TAGLN (transgelin)
- TBC1D2 (TBC1 domain family member 2)
- TCEA2 (transcription elongation factor A2)
- TCEAL3 (transcription elongation factor A like 3)
- TCEAL5 (transcription elongation factor A like 5)
- TEX9 (testis expressed 9)
- TGFBI (transforming growth factor beta induced)
- TGM1 (transglutaminase 1)
- THBS1 (thrombospondin 1)
- TIMP2 (TIMP metallopeptidase inhibitor 2)
- TINAGL1 (tubulointerstitial nephritis antigen like 1)
- TNC (tenascin C)
- TNFRSF14 (TNF receptor superfamily member 14)
- TNNC1 (troponin C1, slow skeletal and cardiac type)
- TOM1L2 (target of myb1 like 2 membrane trafficking protein)
- TRIM29 (tripartite motif containing 29)
- VANGL2 (VANGL planar cell polarity protein 2)
- VWF (von Willebrand factor)
- WDR72 (WD repeat domain 72)
- WNT5A (Wnt family member 5A)
- ZC2HC1A (zinc finger C2HC-type containing 1A)
- ZNF462 (zinc finger protein 462)

Study: PMC4123077
